Organism: Homo sapiens
Source: miEAA, NPInter mature

microRNAs (7):
- hsa-miR-29b-2-5p
- hsa-miR-3116
- hsa-miR-29a-3p
- hsa-miR-1281
- hsa-miR-3202
- hsa-miR-139-3p
- hsa-miR-29c-3p

microRNA set: GP1BB
